# Otorhinolaryngologic Neoplasms

Organism: Rattus norvegicus
Source: Rat Genome Database disease ontology annotations
Evidence codes: ISO sequence orthology

A general concept for tumors or cancer of any part of the EAR; the NOSE; the THROAT; and the PHARYNX. It is used when there is no specific heading.

Genes annotated directly (1):
- Atm (ATM serine/threonine kinase): severity, ISO PMID:21127011

Further genes annotated to more specific terms (248):
Mtus1, Marcks, Braf, Kmt2c, Map2k7, Ercc6, Tnfaip3, Aspm, Fgfr3, Insrr, Sox2, Mga, Morf4l1, Uhrf1, Ndrg1, Magi2, Atrx, Nos3, Fbxw7, Erbb4, Rbfox2, Bcl2, Maml3, Anxa1, Mir10a,
Srcap, Slc7a5, Cat, Mlc1, Dapk1, Gpx3, RT1-Ba, Erbb2, Fgfr4, Cflar, Erbb3, Muc5b, Ada, Stat3, Tlk1, Gpx1, Egfr, Rad52, Xrcc1, Artn, Mmp2, Pcsk1n, Ntrk3, Mycn, Adh7,
Cyp2e1, Mir155, Cd274, Ctps1, Nf2, Igfbp3, Fgfr2, Map2k2, Arid4b, Stat5b, Gstm3, Chd4, Vcan, Sox4, Cxcl12, Nfib, Kdm6b, Cmtr2, Magi1, Tp53, Dab2ip, Gstm5, Nat1, St3gal4, Slc24a3,
Ercc1, Mmp9, Hras, Igfbp2, Cttn, Mir222, Chrna5, Gstp1, Tet2, Arid5b, Fanca, Irx4, Pax3, Bcor, Itgb4, Abcb1a, Nos2, Mir31, Smc1a, Bap1, Cdc73, Msh2, Homer3, Spen, Ackr3,
Fas, Xpc, Ercc2, Arid2, Jmjd1c, Plcg1, Brca1, Bcl11a, Idh1, Krt15, Prdm1, Ern1, Isyna1, Il17rd, Slc3a2, Bcorl1, Fancm, Wrap53, Mlh1, Notch1, Mier2, Mir136, Igf1, Mir196a2, Smarce1,
Snrpg, Fgfr1, Mark2, Dtx4, Nat2, Cd163, Snrpe, Mst1r, Mybl1, Kansl1, Socs1, Fosl2, Mir34c, Dtl, Brd1, Ccnd2, Tert, Jak3, Clu, RT1-Bb, Ercc5, Vegfa, Mecom, Jak2, Ptgs2,
Sox11, Cdh1, Jag1, Uchl1, Erbin, Ep300, Anxa2, Snrpf, Kdm6a, Kat6a, Top2a, Arid1a, Cxcr4, Gdnf, Dmbt1, Kdm3a, Crebbp, Cntn6, Wnt5b, Src, Flt1, Kmt2d, Efhd1, Ccnd1, Fat1,
Csf1r, Map2k4, Rela, Krt5, Gas6, Smarcb1, Ppia, RT1-Db1, H1f4, Mir132, Gins2, Ezh2, Mir21, Nsd1, Xdh, Rac1, Serpinf1, Btk, Bdnf, Aqp1, Nod2, Trpa1, Mapk14, Ubr5, Fubp1,
Xrn2, Tap1, Pdzk1, Traf6, Kdr, Neto2, Clptm1l, Hnf1a, Tsc2, Gucy1a1, Espl1, Cav1, Cdkn1a, Prkdc, Foxp2, Spp1, En1, Fgf16, Mir423, Ptger2, Atr, Efnb2, Serpina3n, Foxo3, Ednra,
Gas2, Gstm1, Pik3ca, Sod2, Calr, Wif1, Mill1, Rassf2, Tnfrsf19, Mir154, Snrpd1, Pten, Setd2, Ddr2, Grin2a, Foxl2, Pygb, Mycbp, Myb, Son, Cr2, Smarca4, Smarca2

Identifier: DOID:9006815
Synonyms: Ootorhinolaryngeal Neoplasm; Otorhinolaryngeal Cancer; Otorhinolaryngological Neoplasm; Otorhinolaryngologic Neoplasm
Parent terms: is a Head and Neck Neoplasms; is a Otorhinolaryngologic Diseases
Child terms with annotated genes: acoustic neuroma (13); Pharyngeal Neoplasms (188); Laryngeal Neoplasms (53); Nose Neoplasms (20)
